Sebum
Homo sapiens, Enrichr library Jensen TISSUES

Set type: genes or proteins expressed in a tissue or cell type
Resource: http://tissues.jensenlab.org/

Genes (13):
SHBG, ST20, MRPL33, HAUS1, CASC21, MC5R, MARCHF4, RDH16, SREBF1, FADS2, SOCS5, IFRD2, PNN
